GO0010535 positive regulation of activation of jak2 kinase activity
Homo sapiens, miEAA, miRWalk GO mature

microRNAs (3):
hsa-miR-125a-5p, hsa-miR-26b-5p, hsa-miR-98-5p
